Kinase: TAOK1 (TAO kinase 1)
Species: Homo sapiens
Database: KEA3, PhosD.All library
Content: substrates predicted by PhosD

Predicted substrates (11):
- MARK2 (microtubule affinity regulating kinase 2)
- MAP3K7 (mitogen-activated protein kinase kinase kinase 7)
- STK4 (serine/threonine kinase 4)
- STK26 (serine/threonine kinase 26)
- MARK1 (microtubule affinity regulating kinase 1)
- STK11 (serine/threonine kinase 11)
- STK25 (serine/threonine kinase 25)
- CSNK1E (casein kinase 1 epsilon)
- PRKAA1 (protein kinase AMP-activated catalytic subunit alpha 1)
- LATS1 (large tumor suppressor kinase 1)
- TAOK1 (TAO kinase 1)
